dihydropyrimidinase activity
Gallus gallus, Gene Ontology annotations

Catalysis of the reaction: 5,6-dihydrouracil + H2O = 3-ureidopropionate.

Identifier: GO:0004157
Parent terms: is a hydrolase activity, acting on carbon-nitrogen (but not peptide) bonds, in cyclic amides
Aspect: molecular function
Evidence codes: IBA biological aspect of ancestor

Genes annotated directly (1):
- DPYS (dihydropyrimidinase): enables, IBA

Shown not to apply (3):
- DPYSL2 (dihydropyrimidinase like 2): enables, IBA
- DPYSL3 (dihydropyrimidinase like 3): enables, IBA
- DPYSL4 (dihydropyrimidinase like 4): enables, IBA
